Organism: Sus scrofa
Source: Gene Ontology annotations
Aspect: cellular component
Evidence codes: IBA biological aspect of ancestor; IEA electronic annotation

Genes annotated directly (1):
- TRADD (TNFRSF1A associated via death domain): part of, IBA; IEA

Genes annotated directly: part of, IEA (4):
TRAF2, LTB, LTA, TNFRSF1A

GO term: tumor necrosis factor receptor superfamily complex
A receptor complex that contains one or more members of the tumor necrosis factor (TNF) receptor superfamily.
Identifier: GO:0002947
Parent terms: is a signaling receptor complex
